mir-3179
Homo sapiens, miEAA, miRBase Family precursor

microRNAs (4):
hsa-mir-3179-3, hsa-mir-3179-4, hsa-mir-3179-2, hsa-mir-3179-1
